protein targeting
Homo sapiens, Gene Ontology annotations

The process of targeting specific proteins to particular regions of the cell, typically membrane-bounded subcellular organelles. Usually requires an organelle specific protein sequence motif.

Identifier: GO:0006605
Parent terms: is a establishment of protein localization
Child terms with annotated genes: protein targeting to membrane (242); protein targeting to vacuole (43); protein targeting to peroxisome (9); protein targeting to ER (194); protein targeting to Golgi apparatus (3)
Aspect: biological process
Evidence codes: IBA biological aspect of ancestor; IC inferred by curator; IDA direct assay; IEA electronic annotation; IMP mutant phenotype; ISS sequence or structural similarity; NAS non-traceable author statement; TAS traceable author statement

Genes annotated directly (25):
- NLGN1 (neuroligin 1): involved in, ISS
- AKAP6 (A-kinase anchoring protein 6): involved in, NAS PMID:10413680; NAS PMID:7721854
- AP1S3 (adaptor related protein complex 1 subunit sigma 3): involved in, IMP PMID:24791904
- TRAK2 (trafficking kinesin protein 2): involved in, IBA; IEA
- HPS4 (HPS4 biogenesis of lysosomal organelles complex 3 subunit 2): involved in, IDA PMID:12663659; IBA
- LAMP2 (lysosome associated membrane protein 2): involved in, ISS; IEA
- SORL1 (sortilin related receptor 1): involved in, IMP PMID:16174740; IDA PMID:16407538; IDA PMID:21385844; IDA PMID:27322061; 1 more
- HOMER3 (homer scaffold protein 3): involved in, TAS PMID:10653696
- GIPC1 (GIPC PDZ domain containing family member 1): involved in, ISS
- TRAK1 (trafficking kinesin protein 1): involved in, ISS; IBA
- HAP1 (huntingtin associated protein 1): involved in, IBA
- AP4M1 (adaptor related protein complex 4 subunit mu 1): involved in, IDA PMID:20230749; IBA; IEA
- LTBP2 (latent transforming growth factor beta binding protein 2): involved in, TAS PMID:7798248
- PML (PML nuclear body scaffold): involved in, IDA PMID:11080164; IMP PMID:15195100
- RASSF9 (Ras association domain family member 9): involved in, NAS PMID:9837933
- AP4S1 (adaptor related protein complex 4 subunit sigma 1): involved in, IC PMID:10066790
- GABARAP (GABA type A receptor-associated protein): involved in, TAS PMID:9892355
- AP4B1 (adaptor related protein complex 4 subunit beta 1): involved in, IC PMID:10066790; IEA
- KIF13B (kinesin family member 13B): involved in, TAS PMID:10859302
- KATNB1 (katanin regulatory subunit B1): involved in, NAS PMID:10751153
- POFUT3 (protein O-fucosyltransferase 3): involved in, NAS PMID:11698403
- CDC37 (cell division cycle 37, HSP90 cochaperone): involved in, TAS PMID:8666233
- AP4E1 (adaptor related protein complex 4 subunit epsilon 1): involved in, IC PMID:10066790
- RPL11 (ribosomal protein L11): involved in, IMP PMID:15195100
- CACNG3 (calcium voltage-gated channel auxiliary subunit gamma 3): involved in, ISS; IEA

Genes annotated directly: involved in, IEA (7):
GBP5, OS9, SEC61G, TOMM20, TOMM20L, VPS51, VPS52

Further genes annotated to more specific terms (295):
LHFPL3-AS2, Homo sapiens (human) Metazoan signal recognition particle RNA (ENSG00000278702.1), Homo sapiens (human) non-protein coding lnc-STX8-1:7, Homo sapiens (human) Metazoan signal recognition particle RNA (ENSG00000277308.1), Homo sapiens (human) novel transcript, MAN1A1, GOLPH3L, LOC100507443, ZDHHC15, Homo sapiens (human) HSALNT0276967, Homo sapiens (human) non-protein coding lnc-FNDC10-1:6, Homo sapiens (human) Metazoan signal recognition particle RNA (ENSG00000275978.1), Homo sapiens (human) non-protein coding lnc-ASXL1-1:1, Homo sapiens (human) Metazoan signal recognition particle RNA (ENSG00000283438.1), ANKRD13C, GNPNAT1-DT, SRP68, GCC2, Homo sapiens (human) Metazoan signal recognition particle RNA (ENSG00000273725.1), CHML, SRP72, NACA4P, Homo sapiens (human) novel transcript, antisense to ARL15, Homo sapiens (human) Metazoan signal recognition particle RNA (ENSG00000283636.1), Homo sapiens (human) Metazoan signal recognition particle RNA (ENSG00000278785.1),
Homo sapiens (human) HSALNT0279326, RN7SL2, RN7SL1, LINC02363, LOC107984704, Homo sapiens (human) Metazoan signal recognition particle RNA (ENSG00000274079.1), VPS53, LOC105378224, SGTA, SSR4, Homo sapiens (human) Metazoan signal recognition particle RNA (ENSG00000275788.1), LONP2, ZDHHC18, Homo sapiens (human) Metazoan signal recognition particle RNA (ENSG00000275975.1), UBL4A, ZDHHC11B, MICALL1, RTP4, MON1B, IGF2R, SRP14, Homo sapiens (human) HSALNT0003391, MON2, NACA2, Homo sapiens (human) Metazoan signal recognition particle RNA (ENSG00000274357.1),
Homo sapiens (human) Metazoan signal recognition particle RNA (ENSG00000274660.1), MIR217HG, CACNG2, Homo sapiens (human) HSALNT0279325, DENND6A-DT, PEX5, LOC124909475, Homo sapiens (human) Metazoan signal recognition particle RNA (ENSG00000277118.1), Homo sapiens (human) Metazoan signal recognition particle RNA (ENSG00000273950.1), Homo sapiens (human) Metazoan signal recognition particle RNA (ENSG00000275587.1, ENSG00000278770.1), SRP9, INTS6-AS1, Homo sapiens (human) Metazoan signal recognition particle RNA (ENSG00000276645.1), Homo sapiens (human) Metazoan signal recognition particle RNA (ENSG00000276096.1), LINC02102, Homo sapiens (human) Metazoan signal recognition particle RNA (ENSG00000278701.1), Homo sapiens (human) Metazoan signal recognition particle RNA (ENSG00000276359.1), Homo sapiens (human) Metazoan signal recognition particle RNA (ENSG00000274883.1, ENSG00000275602.1, ENSG00000277055.1), Homo sapiens (human) Metazoan signal recognition particle RNA (ENSG00000277250.1), ZDHHC24, SIL1, Homo sapiens (human) Metazoan signal recognition particle RNA (ENSG00000276213.1), Homo sapiens (human) HSALNT0405161, Homo sapiens (human) Metazoan signal recognition particle RNA (ENSG00000275362.1), Homo sapiens (human) Metazoan signal recognition particle RNA (ENSG00000276396.1),
RTP5, HERPUD1, LOC107984948, Homo sapiens (human) Metazoan signal recognition particle RNA (ENSG00000276493.1), RAB7A, MON1A, Homo sapiens (human) HSALNT0174132, RN7SL3, BECN1, HACL1, JPX, Homo sapiens (human) Metazoan signal recognition particle RNA (ENSG00000277385.1), Homo sapiens (human) HSALNT0229752, ELF2-DT, Homo sapiens (human) Metazoan signal recognition particle RNA (ENSG00000274135.1), PEX1, NAGPA, ZDHHC14, Homo sapiens long non-coding RNA NONHSAT192703.1, HGS, RAB3IP, RCAN2-DT, Homo sapiens (human) Metazoan signal recognition particle RNA (ENSG00000273524.1), Homo sapiens (human) Metazoan signal recognition particle RNA (ENSG00000278109.1), Homo sapiens (human) Metazoan signal recognition particle RNA (ENSG00000277141.1),
GNPTAB, APTR, VPS37D, Homo sapiens (human) Metazoan signal recognition particle RNA (ENSG00000277668.1), AP3M1, SPCS2, ZDHHC23, PEX16, Homo sapiens (human) Metazoan signal recognition particle RNA (ENSG00000276525.1), VPS54, Homo sapiens (human) non-protein coding lnc-SMTN-2:1, ZDHHC4, Homo sapiens (human) Metazoan signal recognition particle RNA (ENSG00000268154.2), SDHAP2, TRAM1L1, NEDD4, ZDHHC12, GOLGA7B, ZDHHC19, EDEM1, Homo sapiens (human) HSALNT0388430, LOC107987043, Homo sapiens (human) Metazoan signal recognition particle RNA (ENSG00000277740.1), Homo sapiens (human) non-protein coding lnc-STX8-1:10, Homo sapiens (human) novel transcript, antisense to SLC2A11,
GOLGA7, Homo sapiens (human) Metazoan signal recognition particle RNA (ENSG00000275680.1), ZDHHC20, Homo sapiens (human) HSALNT0357127, LINC02304, LOC124901404, Homo sapiens (human) Metazoan signal recognition particle RNA (ENSG00000273979.1), CLU, BAG6, LOC105377489, Homo sapiens (human) Metazoan signal recognition particle RNA (ENSG00000276782.1), PIK3R4, CTTN-DT, ZDHHC3, PARD3, LINC01524, Homo sapiens (human) Metazoan signal recognition particle RNA (ENSG00000276713.1), SSR3, LINC00310, MID1IP1-AS1, Homo sapiens (human) Metazoan signal recognition particle RNA (ENSG00000278100.1), GET4, SEC61A1, RTP3, Homo sapiens (human) non-protein coding lnc-NCOA2-1:2,
Homo sapiens (human) Metazoan signal recognition particle RNA (ENSG00000278640.1), ZDHHC6, SQSTM1, LOC105378179, PIK3C3, ARL6, Homo sapiens (human) Metazoan signal recognition particle RNA (ENSG00000273975.1), SPCS1, PRKCI, LOC105371756, FTX, LINC00578, Homo sapiens (human) Metazoan signal recognition particle RNA (ENSG00000276532.1), Homo sapiens (human) Metazoan signal recognition particle RNA (ENSG00000274711.1), Homo sapiens (human) HSALNT0282329, Homo sapiens (human) Metazoan signal recognition particle RNA (ENSG00000277473.1), PEX6, VPS41, SMURF1, LOC105371143, CHMP4A, ABR-AS1, ZFAND2B, Homo sapiens (human) Metazoan signal recognition particle RNA (ENSG00000237611.2), SEC24B-AS1,
NBR1, PEX12, Homo sapiens (human) HSALNT0302832, LOC112268239, ADORA1, Homo sapiens (human) Metazoan signal recognition particle RNA (ENSG00000278250.1), SEC63, SEC62, SNAP25-AS1, AP3D1, Homo sapiens (human) HSALNT0317441, SDCBP, Homo sapiens (human) non-protein coding lnc-STX8-1:9, ZDHHC11, GOLGA2P5, LOC124903997, SNX16, LAPTM5, Homo sapiens (human) non-protein coding lnc-ELMOD2-2:1, CHM, ZBED5-AS1, HSPA8, Homo sapiens (human) Metazoan signal recognition particle RNA (ENSG00000277446.1), Homo sapiens (human) Metazoan signal recognition particle RNA (ENSG00000203573.4), Homo sapiens (human) non-protein coding lnc-CREG1-3:5,
BHLHE40-AS1, RTP2, CSTF3-DT, M6PR, Homo sapiens (human) HSALNT0278727, MYO1C, Homo sapiens (human) Metazoan signal recognition particle RNA (ENSG00000277605.1), GOLPH3, ATG14, ICMT, LOC105374981, SEC61A2, HNF1A-AS1, LINC02245, RABGGTB, LOC105374041, RTP1, ZFYVE16, Homo sapiens (human) HSALNT0388429, NCF1, Homo sapiens (human) non-protein coding lnc-STX8-1:3, SNX3-AS1, SRP19, GGA3, GNPTG,
NACA, Homo sapiens (human) non-protein coding lnc-LRR1-1:1, SEC61B, Homo sapiens (human) Metazoan signal recognition particle RNA (ENSG00000203411.3), Homo sapiens (human) Metazoan signal recognition particle RNA (ENSG00000280502.1, ENSG00000281029.1), Homo sapiens (human) Metazoan signal recognition particle RNA (ENSG00000278459.1), SCARB2, TRPM7-DT, Homo sapiens (human) Metazoan signal recognition particle RNA (multiple genes), Homo sapiens (human) Metazoan signal recognition particle RNA (ENSG00000275808.1), Homo sapiens (human) non-protein coding lnc-STX8-1:4, ZDHHC2, TRAM2, SBF2-AS1, WASH3P, SGTB, PEX19, VPS8, Homo sapiens (human) ncRNA, Homo sapiens (human) Metazoan signal recognition particle RNA (ENSG00000277127.1), SRPRB, ATG3, Homo sapiens (human) non-protein coding lnc-KIAA0930-1:7, SSR1, SRP54,
Homo sapiens (human) HSALNT0279327, Homo sapiens (human) Metazoan signal recognition particle RNA (ENSG00000276988.1), LINC03117, Homo sapiens (human) Metazoan signal recognition particle RNA (ENSG00000275696.1), AQP11, HSPA5, LOC101928510, VPS37A, ZDHHC9, Homo sapiens (human) Metazoan signal recognition particle RNA (ENSG00000277233.1), VPS37C, LOC105369631, ZFAND6, Homo sapiens (human) Metazoan signal recognition particle RNA (ENSG00000273986.1), LOC124903629, VPS37B, LINC00391, HDAC11-AS1, LOC124903341, NACAD, Homo sapiens (human) Metazoan signal recognition particle RNA (ENSG00000276123.1), Homo sapiens (human) Metazoan signal recognition particle RNA (ENSG00000274206.1), TAOK2, TRAM1, CHMP4B,
VPS4A, Homo sapiens (human) Metazoan signal recognition particle RNA (ENSG00000273846.1), ZFAND2A, ZDHHC21, RABGEF1, Homo sapiens (human) Metazoan signal recognition particle RNA (ENSG00000196274.5), SPCS3, TSPOAP1-AS1, NCOA4, ZDHHC22, LOC105376325, COPB2-DT, IRGM, PIKFYVE, SSR2, YIF1B, Homo sapiens (human) Metazoan signal recognition particle RNA (ENSG00000277168.1), ZDHHC1, ZDHHC7, SRPRA
